kidney angiomyolipoma
Rattus norvegicus, Alliance of Genome Resources disease annotations

Identifier: DOID:8411
Synonyms: angiomyolipoma of kidney; renal angiomyolipoma
Parent terms: is a kidney benign neoplasm; is a angiomyolipoma
Evidence codes: IEA electronic annotation

Associated genes (1):
- Mtor (mechanistic target of rapamycin kinase): implicated via orthology, IEA based on MTOR (Hsa)
